Organism: Arabidopsis thaliana
Source: Gene Ontology annotations
Aspect: molecular function
Evidence codes: EXP inferred from experiment

Genes annotated directly (3):
- RPP1 (Disease resistance protein (TIR-NBS-LRR class) family): enables, EXP PMID:20601497
- RPP13 (NB-ARC domain-containing disease resistance protein): enables, EXP PMID:22194684
- RPP4 (Disease resistance protein (TIR-NBS-LRR class) family): enables, EXP PMID:30518923

GO term: innate immune receptor activity
Receiving a signal and transmitting it in a cell to initiate an innate immune response.
Identifier: GO:0140376
Parent terms: is a immune receptor activity
